Gene list: SC-8396 (CCND1)
Species: Homo sapiens
Database: Harmonizome dataset NURSA Protein Complexes
Set type: protein complex
Association: protein-protein complex associations by identification of protein in complex recovered using IP-MS
Measurement: protein complex by immuno-precipitation followed by mass spectrometry

Genes (518):
HSPA5, HSP90AB1, PCMTD1, MAP4, NPM1, PDS5B, PRRC2A, NHERF1, ILF2, SF3B1, GPD1L, HNRNPUL1, HSPA6, HCFC1, CCT2, DDX3Y, RPL19, PSMA1, NUDT18, PSMD11, EEF1D, RPN2, TOP2B, PDCD6IP, NUP160,
ABCF1, NCAPG, NELFB, S100A7, GATAD2B, B3GLCT, DNM2, CLTC, ALDOA, USP14, KIF11, STXBP1, RBMXL1, TCOF1, ZNF185, PPM1G, CLASP1, MTREX, CAD, TUBA1C, SLC25A5, HNRNPAB, IRAK1, TOP2A, HNRNPA2B1,
SMAD9, TOP1MT, TUBB4B, GRHPR, KHDRBS1, RAB7A, IDH2, MED14, CPSF6, HNRNPL, ATP5F1A, TBC1D4, RPS3, NUP133, HADHA, POLR1A, RPL10, EXOSC9, EPRS1, DCD, EXOSC10, SART1, TOMM70, EIF3CL, MCM6,
RPS8, ACTC1, KARS1, PARP1, HNRNPU, HDLBP, RFC3, CORO1B, GAPVD1, UNC45A, PFAS, ACSL4, IRS4, TUBB3, AHCY, MTA2, SUPT20H, TUBB, CIT, SMARCA1, SEPTIN9, NAP1L1, PGM1, CCNH, PGP,
PSMC6, EML3, EIF4G2, FKBP4, ELAC2, MED1, CCT7, RBM15, XPO1, SMC3, PA2G4, ANXA2, RNPEP, YBX1, NUMA1, HNRNPR, H1-1, LRFN3, GSN, HNRNPM, RCOR1, HNRNPC, FEN1, PABPC1, SET,
PSMD2, RTCB, DNAH8, HSP90AA1, PRDX1, TRIM28, EIF4G1, PDIA6, TOP1, SIRPB2, CDK7, UBA1, HDGF, PSMB1, SNX9, COPA, PYCR2, RPL18, PHGDH, ACTR2, HSPA8, EIF5B, HNRNPF, IARS1, SLC25A3,
CLTCL1, HSPA1B, EIF3D, MED23, CORO1C, PSMC3, PPP1CB, RCC1, PCBP1, MCM4, KPNA4, NACA, SEC24C, ENO2, TARDBP, MYO1C, EHD4, SMARCA4, GTF3C3, OTUB1, HSPD1, EEF1B2P3, PPP2CB, RPS4Y1, LARS1,
WDR1, ACAT1, CLUH, HDAC1, HNRNPD, PHF14, TSFM, SLTM, RPL6, MVP, ABCF2, DHX15, JUP, PTCD3, RPL15, HSD17B4, HSPA14, ENOPH1, CDC5L, MTA1, BAZ1A, SFXN1, WDR5, CCT3, PRPF3,
RPL11, PGK1, HNRNPA0, U2AF1, AGL, LRPPRC, DIS3, MCM2, CLIC5, ARPC1B, DGLUCY, RPL3L, PPP1CC, ACTG1, LMNA, CCT5, YTHDF2, ZNF687, ASNS, DDX21, CCT4, PPP1R10, CLIC1, SYNE1, ECHS1,
TRAFD1, EEF1G, PSMA3, NUP155, MYO1B, RPS3A, LRRC47, WDR33, KPNB1, RPL9, S100A9, COPB2, CDK4, KAT7, RPL7, PDHA1, H1-10, RPS2, TNRC6A, SF3B3, PUF60, TNRC6B, CTPS2, HSPA1L, TRIM33,
CDK3, CKAP5, RACK1, PRPS1, ARCN1, SRP68, RUVBL1, PHB2, RFC1, SF3A1, PPA1, ACTL6A, TTC4, ILF3, PCBP2, DDX5, SNRPA1, LYPLA1, RPL3, GATAD2A, RPL4, PDHA2, TUBB2B, PPP1R12A, RECQL,
ELOA, FUBP1, GET4, ADNP, GTF3C5, ERCC2, SMC1A, FKBP15, RPL23A, SFPQ, MARS1, EEF1A1, NUCLEOLIN, EFTUD2, ENO1, SUMO4, NEK11, PRPF8, ACTN3, EIF4A3, MARK2, ACLY, CDK2, BAG6, MTHFD1,
ATP2A2, MCMBP, MED17, RPL7A, EPB41L2, SF3B2, LOC100132069, PFKL, RPL8, AGPS, CNOT1, TMX2, UGDH, CDKN1B, SRBD1, PRPF19, NOLC1, IMMT, ACTN4, NONO, FLNA, DBNL, HNRNPK, RANGAP1, YWHAZ,
RPS6, RFC2, EWSR1, TAF15, FIP1L1, XRCC5, SRM, HSPA4, RUVBL2, PBRM1, STIP1, ABHD14B, YWHAQ, IGF2BP3, HSP90B1, FOXC1, PCNA, ABCE1, CLASP2, CTPS1, RRM1, ADSL, SLC25A6, MSN, CAPRIN1,
GEMIN5, PRPF6, LDHB, KIFC1, VIM, RPL14, CCNB3, UBAP2L, YWHAE, TUBA1B, RBMX, DNAJA1, RPLP2, TOX4, TUFM, FARSB, TAF6, SLC1A5, CDK5, GTF3C2, VASP, SGSM2, EHMT2, SYNCRIP, NMNAT1,
MAGED2, PSMC4, SLC25A13, IPO4, DCTN4, PCBP3, DHX9, CTNND1, XRCC6, ANXA4, SF3B4, ENO3, RBM25, MKI67, LDHA, MDH2, SCFD1, MYBBP1A, ACTR1A, ESD, USP39, CCND1, UQCRC2, EIF2S1, HNRNPH3,
EIF4A2, DNAJC7, RARS1, SYMPK, PRC1, SNRNP40, TKT, RANBP1, FUS, EEF1A2, BUB3, ALDH18A1, CPNE8, HSPA2, NOSIP, RBM39, FAM9A, RPL29, EHMT1, DDB1, GTF2H3, POLR1G, LETM1, AIMP1, IQGAP1,
PSIP1, STUB1, TRIM25, ACTB, SMARCA5, EIF3A, CLINT1, TCP1, GAPDH, ARID2, NHP2, NXF1, PSMA8, RO60, RAB11FIP2, FARSA, DDX27, SQSTM1, MDC1, PSPC1, MAPRE2, PCMTD2, MCM7, CAND1, RRBP1,
NCKAP5, ZMYND8, RPL13, GTF2I, IGF2BP1, UBA52, CCT6A, HNRNPA1, SUPT16H, SRP72, ATIC, MYH9, AARS1, HNRNPA3, KIF5B, EIF4A1, TUBA3E, EEF2, HNRNPDL, RPS27A, DDX17, PKM, DDX50, AGO2, RPN1,
SMARCC2, ELAVL1, CDKN1A, PGK2, SNRNP200, COPE, DHX57, PGD, CPSF1, DDX23, ANKS1A, VCP, PSMC2, LIG3, FASN, UBTF, AP2B1, PDHB, WRAP53, DAZAP1, PSMB3, NUP93, ANLN, RPLP0, CMAS,
ETFA, GTF3C4, HNRNPH2, DDX3X, RFC5, NUP205, COMT, CCAR2, HSPA9, EDC4, ALYREF, GTF2H4, CCT8, INTS1, JUN, BAZ1B, HSPB1, COPB1
